# FGFR4 (fibroblast growth factor receptor 4)

Organism: Homo sapiens
Source: PTMsigDB
Category: kinase substrate sites from in vitro kinase-to-phosphosite screens

Substrates and sites (20):
- CAST (calpastatin): Y701
- CDC5L (cell division cycle 5 like): Y511
- DLG1 (discs large MAGUK scaffold protein 1): Y709
- EIF3C (eukaryotic translation initiation factor 3 subunit C): Y884
- EMD (emerin): Y94
- FDFT1 (farnesyl-diphosphate farnesyltransferase 1): Y177
- IRS2 (insulin receptor substrate 2): Y919
- LARP1 (La ribonucleoprotein 1, translational regulator): Y622
- NAA80 (N-alpha-acetyltransferase 80, NatH catalytic subunit): Y271
- PARD3 (par-3 family cell polarity regulator): Y1043
- PDLIM5 (PDZ and LIM domain 5): Y148
- PRRC2B (proline rich coiled-coil 2B): Y1141
- PRRC2C (proline rich coiled-coil 2C): Y164
- PTTG2 (pituitary tumor-transforming 2): Y111
- Q9UN81: Y52
- RBM22 (RNA binding motif protein 22): Y67
- RBM3 (RNA binding motif protein 3): Y117
- SNRNP70 (small nuclear ribonucleoprotein U1 subunit 70): Y146
- SPART (spartin): Y628
- TJP1 (tight junction protein 1): Y1111
